Gene set: HP_DESQUAMATION_OF_SKIN_SOON_AFTER_BIRTH
Species: Homo sapiens
Database: MSigDB 2026.2.Hs, Human Phenotype Ontology
Description: Desquamation of skin soon after birth
Exact source: HP:0007549

Members (16):
- FLG (filaggrin)
- TGM1 (transglutaminase 1)
- IL7R (interleukin 7 receptor)
- RMRP (RNA component of mitochondrial RNA processing endoribonuclease)
- ADA (adenosine deaminase)
- GBA1 (glucosylceramidase beta 1)
- IL2RG (interleukin 2 receptor subunit gamma)
- SLC27A4 (solute carrier family 27 member 4)
- STS (steroid sulfatase)
- PSMB10 (proteasome 20S subunit beta 10)
- DCLRE1C (DNA cross-link repair 1C)
- NUDCD3 (NudC domain containing 3)
- RAG2 (recombination activating 2)
- RAG1 (recombination activating 1)
- CHD7 (chromodomain helicase DNA binding protein 7)
- HLCS (holocarboxylase synthetase)
